ARL4D (Homo sapiens): relations recorded in MSigDB transcription factor motif sets

ARL4D has its expression controlled by ATF2; ATF3; CREB1; E4F1; ITGAL; JUN; NF1.